chromatin loop anchoring activity
Danio rerio, Gene Ontology annotations

Bridging together two DNA loop anchors together, maintaining a chromatin loop.

Identifier: GO:0140587
Synonyms: chromosomal loop binding; DNA loop binding
Parent terms: is a chromatin DNA binding; is a DNA-DNA tethering activity
Child terms with annotated genes: promoter-enhancer loop anchoring activity (1)
Aspect: molecular function
Evidence codes: IEA electronic annotation; IGI genetic interaction; IMP mutant phenotype

Genes annotated directly (3):
- med12 (mediator complex subunit 12): enables, IGI with ZFIN:ZDB-MRPHLNO-080819-1, ZFIN:ZDB-MRPHLNO-111201-1, ZFIN:ZDB-MRPHLNO-111201-3 PMID:25255084; IMP PMID:25255084
- nipbla (NIPBL cohesin loading factor a): enables, IGI with ZFIN:ZDB-MRPHLNO-080819-1, ZFIN:ZDB-MRPHLNO-111201-1, ZFIN:ZDB-MRPHLNO-111201-3 PMID:25255084; IGI with ZFIN:ZDB-MRPHLNO-111201-1, ZFIN:ZDB-MRPHLNO-111201-3 PMID:25255084; IEA
- nipblb (NIPBL cohesin loading factor b): enables, IGI with ZFIN:ZDB-MRPHLNO-080819-1, ZFIN:ZDB-MRPHLNO-111201-1, ZFIN:ZDB-MRPHLNO-111201-3 PMID:25255084; IGI with ZFIN:ZDB-MRPHLNO-111201-1, ZFIN:ZDB-MRPHLNO-111201-3 PMID:25255084; IEA
